EGF receptor signaling pathway
Homo sapiens, Harmonizome dataset PANTHER Pathways

A series of molecular signals initiated by binding of a ligand to the tyrosine kinase receptor EGFR (ERBB1) on the surface of a cell. The pathway ends with regulation of a downstream cellular process, e.g. transcription. (Gene Ontology, GO_0007173)

Link: http://www.pantherdb.org/pathway/pathDetail.do?clsAccession=P00018
Set type: pathway
Association: protein-pathway associations from curated pathways
Measurement: association by literature curation

Genes (110):
- MAPK3 (mitogen-activated protein kinase 3)
- YWHAE (tyrosine 3-monooxygenase/tryptophan 5-monooxygenase activation protein epsilon)
- SPRY1 (sprouty RTK signaling antagonist 1)
- PEBP1 (phosphatidylethanolamine binding protein 1)
- PRKD3 (protein kinase D3)
- RASA4B (RAS p21 protein activator 4B)
- MRAS (muscle RAS oncogene homolog)
- PLCG2 (phospholipase C gamma 2)
- GAB2 (GRB2 associated binding protein 2)
- NF1 (neurofibromin 1)
- ERBB4 (erb-b2 receptor tyrosine kinase 4)
- GRAP (GRB2 related adaptor protein)
- NRG2 (neuregulin 2)
- PLCG1 (phospholipase C gamma 1)
- MAP2K7 (mitogen-activated protein kinase kinase 7)
- PRKCB (protein kinase C beta)
- MAPK13 (mitogen-activated protein kinase 13)
- STAT1 (signal transducer and activator of transcription 1)
- CBLB (Cbl proto-oncogene B)
- SPRY2 (sprouty RTK signaling antagonist 2)
- GAB1 (GRB2 associated binding protein 1)
- RRAS (RAS related)
- PRKCD (protein kinase C delta)
- SPRY4 (sprouty RTK signaling antagonist 4)
- MAP2K3 (mitogen-activated protein kinase kinase 3)
- YWHAZ (tyrosine 3-monooxygenase/tryptophan 5-monooxygenase activation protein zeta)
- STAT2 (signal transducer and activator of transcription 2)
- YWHAB (tyrosine 3-monooxygenase/tryptophan 5-monooxygenase activation protein beta)
- MAPK1 (mitogen-activated protein kinase 1)
- YWHAH (tyrosine 3-monooxygenase/tryptophan 5-monooxygenase activation protein eta)
- SPRY3 (sprouty RTK signaling antagonist 3)
- ERBB3 (erb-b2 receptor tyrosine kinase 3)
- MAP3K3 (mitogen-activated protein kinase kinase kinase 3)
- SHC3 (SHC adaptor protein 3)
- NRG3 (neuregulin 3)
- PPP2R5E (protein phosphatase 2 regulatory subunit B'epsilon)
- EGFR (epidermal growth factor receptor)
- STAT3 (signal transducer and activator of transcription 3)
- DAB2IP (DAB2 interacting protein)
- PIK3CD (phosphatidylinositol-4,5-bisphosphate 3-kinase catalytic subunit delta)
- STAT5A (signal transducer and activator of transcription 5A)
- MAP3K5 (mitogen-activated protein kinase kinase kinase 5)
- TGFA (transforming growth factor alpha)
- AREG (amphiregulin)
- AKT1 (AKT serine/threonine kinase 1)
- MAP2K4 (mitogen-activated protein kinase kinase 4)
- SOS1 (SOS Ras/Rac guanine nucleotide exchange factor 1)
- AKT2 (AKT serine/threonine kinase 2)
- MAPK14 (mitogen-activated protein kinase 14)
- STAT6 (signal transducer and activator of transcription 6)
- RASA2 (RAS p21 protein activator 2)
- MAP2K1 (mitogen-activated protein kinase kinase 1)
- MAP3K2 (mitogen-activated protein kinase kinase kinase 2)
- NRG1 (neuregulin 1)
- PPP2R5B (protein phosphatase 2 regulatory subunit B'beta)
- STAT5B (signal transducer and activator of transcription 5B)
- PPP2CA (protein phosphatase 2 catalytic subunit alpha)
- PRKCZ (protein kinase C zeta)
- MAP2K2 (mitogen-activated protein kinase kinase 2)
- SHC1 (SHC adaptor protein 1)
- PRKCG (protein kinase C gamma)
- MAP2K6 (mitogen-activated protein kinase kinase 6)
- MAPK11 (mitogen-activated protein kinase 11)
- GAB3 (GRB2 associated binding protein 3)
- PPP2CB (protein phosphatase 2 catalytic subunit beta)
- PIK3R5 (phosphoinositide-3-kinase regulatory subunit 5)
- RASAL2 (RAS protein activator like 2)
- RASA1 (RAS p21 protein activator 1)
- NRAS (NRAS proto-oncogene, GTPase)
- MAPK10 (mitogen-activated protein kinase 10)
- EGF (epidermal growth factor)
- PPP2R5A (protein phosphatase 2 regulatory subunit B'alpha)
- EREG (epiregulin)
- PPP2R5C (protein phosphatase 2 regulatory subunit B'gamma)
- PIK3CB (phosphatidylinositol-4,5-bisphosphate 3-kinase catalytic subunit beta)
- PIK3C3 (phosphatidylinositol 3-kinase catalytic subunit type 3)
- SFN (stratifin)
- MAPK12 (mitogen-activated protein kinase 12)
- RAC1 (Rac family small GTPase 1)
- AKT3 (AKT serine/threonine kinase 3)
- PIK3C2B (phosphatidylinositol-4-phosphate 3-kinase catalytic subunit type 2 beta)
- RAF1 (Raf-1 proto-oncogene, serine/threonine kinase)
- PIK3CA (phosphatidylinositol-4,5-bisphosphate 3-kinase catalytic subunit alpha)
- PRKD2 (protein kinase D2)
- NRG4 (neuregulin 4)
- PPP2R5D (protein phosphatase 2 regulatory subunit B'delta)
- HRAS (HRas proto-oncogene, GTPase)
- CBLC (Cbl proto-oncogene C)
- PIK3CG (phosphatidylinositol-4,5-bisphosphate 3-kinase catalytic subunit gamma)
- PRKCA (protein kinase C alpha)
- ERBB2 (erb-b2 receptor tyrosine kinase 2)
- RASA4 (RAS p21 protein activator 4)
- SHC2 (SHC adaptor protein 2)
- PRKCI (protein kinase C iota)
- BTC (betacellulin)
- PRKCQ (protein kinase C theta)
- YWHAQ (tyrosine 3-monooxygenase/tryptophan 5-monooxygenase activation protein theta)
- YWHAG (tyrosine 3-monooxygenase/tryptophan 5-monooxygenase activation protein gamma)
- PEBP4 (phosphatidylethanolamine binding protein 4)
- RRAS2 (RAS related 2)
- MAP3K4 (mitogen-activated protein kinase kinase kinase 4)
- RAC2 (Rac family small GTPase 2)
- SOS2 (SOS Ras/Rho guanine nucleotide exchange factor 2)
- PRKCE (protein kinase C epsilon)
- HBEGF (heparin binding EGF like growth factor)
- PRKD1 (protein kinase D1)
- STAT4 (signal transducer and activator of transcription 4)
- PIK3C2A (phosphatidylinositol-4-phosphate 3-kinase catalytic subunit type 2 alpha)
- PRKCH (protein kinase C eta)
- CBL (Cbl proto-oncogene)
